neuronal ceroid lipofuscinosis 1
Rattus norvegicus, Rat Genome Database disease ontology annotations

A neuronal ceroid lipofuscinosis that is characterized by variable age of onset of symptoms (progressive dementia, seizures, and progressive visual failure) and lipopigment pattern of granular osmiophilic deposits, and has material basis in homozygous or compound heterozygous mutation in the PPT1 gene on chromosome 1p34.

Identifier: DOID:0110721
Synonyms: CLN1; INCL; infantile neuronal ceroid lipofuscinosis (INCL); neuronal ceroid lipofuscinosis 1, infantile; neuronal ceroid lipofuscinosis 1, variable age of onset; neuronal ceroid lipofuscinosis, infantile
Parent terms: is a autosomal recessive disease; is a neuronal ceroid lipofuscinosis
Evidence codes: ISO sequence orthology; ISS sequence or structural similarity

Genes annotated directly (13):
- Cln5 (CLN5 lysosomal BMP synthase): ISO from ClinVar PMID:20157158
- Cln6 (CLN6, transmembrane ER protein): ISO from ClinVar PMID:21990111
- Fis1 (fission, mitochondrial 1): ISO from CTD PMID:21224254
- Gfap (glial fibrillary acidic protein): ISO from CTD PMID:21224254
- Kctd7 (potassium channel tetramerization domain containing 7): ISO from ClinVar PMID:28492532
- Mfn1 (mitofusin 1): ISO from CTD PMID:21224254
- Parp1 (poly (ADP-ribose) polymerase 1): ISO from CTD PMID:21224254
- Ppargc1a (PPARG coactivator 1 alpha): ISO from CTD PMID:21224254
- Ppt1 (palmitoyl-protein thioesterase 1): ISO from OMIM; ISO from ClinVar PMID:10191107; ISO PMID:11717424; 3 more
- Rps6kb1 (ribosomal protein S6 kinase B1): ISO from CTD PMID:21224254
- Sirt1 (sirtuin 1): ISO from CTD PMID:21224254
- Syp (synaptophysin): ISO from CTD PMID:21224254
- Tfam (transcription factor A, mitochondrial): ISO from CTD PMID:21224254
